Glycosphingolipid biosynthesis - ganglioseries
Homo sapiens, EHMN, ConsensusPathDB

Genes (21):
ARCN1 B3GALT4 B4GALNT1 COPA COPB1 COPB2 COPE COPG1 COPG2 GAL3ST1 GLB1 GLB1L HEXA HEXB LCT ST3GAL1 ST3GAL2 ST3GAL4 ST3GAL5 ST6GALNAC4 ST8SIA1
